Organism: Rattus norvegicus
Source: miEAA, miRTarBase mature

microRNAs (2):
- rno-miR-34a-5p
- rno-miR-34a-3p

microRNA set: Notch1
